SCG5
Homo sapiens, miEAA, NPInter mature

microRNAs (62):
- hsa-miR-3119
- hsa-miR-514a-3p
- hsa-miR-181b-5p
- hsa-miR-380-3p
- hsa-miR-1287-5p
- hsa-miR-181d-5p
- hsa-miR-548s
- hsa-miR-514b-3p
- hsa-miR-130a-3p
- hsa-miR-92b-3p
- hsa-miR-3140-3p
- hsa-miR-4315
- hsa-miR-568
- hsa-miR-2114-3p
- hsa-miR-1267
- hsa-miR-136-3p
- hsa-miR-494-3p
- hsa-miR-4262
- hsa-miR-489-3p
- hsa-miR-193a-3p
- hsa-miR-181c-3p
- hsa-miR-4317
- hsa-miR-551b-3p
- hsa-miR-10b-3p
- hsa-miR-196b-3p
- hsa-miR-563
- hsa-miR-376a-5p
- hsa-miR-431-3p
- hsa-miR-32-3p
- hsa-miR-23a-3p
- hsa-miR-3141
- hsa-miR-1248
- hsa-miR-299-3p
- hsa-miR-181a-3p
- hsa-miR-548x-3p
- hsa-miR-942-5p
- hsa-miR-23b-3p
- hsa-miR-3143
- hsa-miR-30d-3p
- hsa-miR-590-3p
- hsa-miR-2277-3p
- hsa-miR-3187-3p
- hsa-miR-762
- hsa-miR-92a-1-5p
- hsa-miR-513a-3p
- hsa-miR-2276-3p
- hsa-miR-25-3p
- hsa-miR-548d-3p
- hsa-miR-376b-3p
- hsa-miR-626
- hsa-miR-363-3p
- hsa-miR-4303
- hsa-miR-653-5p
- hsa-miR-365a-3p
- hsa-miR-367-3p
- hsa-miR-606
- hsa-miR-30a-3p
- hsa-miR-548c-3p
- hsa-miR-138-2-3p
- hsa-miR-543
- hsa-miR-376a-3p
- hsa-miR-588
